Category: Matrisome-associated
Species: Mus musculus
Database: Matrisome Project master list (Naba et al. 2012, PMID:22159717)
Parent terms: is a Matrisome
Child terms with annotated genes: ECM-affiliated Proteins (165); ECM Regulators (304); Secreted Factors (367)

ECM-affiliated Proteins (165):
Clec4b2, Sema3a, Anxa4, Anxa5, Sema6d, Sema4b, C1ql2, Muc15, Gpc2, Muc1, Grem1, Mbl2, Clec4a1, Lman1, Muc5ac, Anxa6, C1qtnf1, C1ql3, Sema5a, Itln1, Clec1a, Clec4a4, Elfn2, Reg3d, Colec10,
C1qb, Plxnb3, Clec3a, Clec7a, Muc17, Lgals6, Frem1, C1qtnf3, Sftpa1, C1qtnf2, Clec1b, C1qc, Sdc1, Anxa7, Mucl1, Cspg5, Colec11, Sema3e, Sftpc, Sema3c, Clec2j, Anxa8, Sema3b, Reg1, Grifin,
Clec5a, Lgals4, C1qtnf5, Cspg4, Muc20, Muc16, Sema3g, Reg3b, C1ql1, Clec4b1, Zpld2, Clcf1, Sema4g, Muc2, Sema4c, Gpc3, Sema6a, Sema4a, Clec3b, Muc13, Sftpd, Sema3d, Frem3, C1ql4, Clec12b,
Lman1l, C1qtnf6, C1qtnf9, Sema4f, Anxa10, Sdc2, Plxna3, Plxnc1, Plxna1, Muc21, Anxa1, Plxdc1, Clec4g, Lgals1, Plxnb1, Cd209b, Clec2h, Clec18a, C1qtnf7, Muc5b, Clec2e, Sema5b, C1qtnf4, Fcna, Clec9a,
Lgalsl, Clec2g, Sema6b, Lgals12, Elfn1, Clec4a2, Lgals3, Muc19, Sdc3, Muc4, Clec2l, Plxnb2, Gpc1, Clec4e, Clec14a, Gpc5, Sema6c, Clec4f, Sema4d, Lgals2, Hpx, Lgals8, Reg4, Clec10a, Itlnb,
Anxa13, Ovgp1, Plxdc2, Reg3a, Sftpb, Reg3g, Anxa3, Lgals7, Clec2d, Prol1, Colec12, Plxna4, Fcnb, Cd209a, Clec4n, Plxna2, Sema3f, Clec4a3, Parm1, Plxnd1, Emcn, Clec2i, Sdc4, Frem2, Mbl1,
Clec12a, Anxa11, Gpc4, Muc6, Clec4d, Reg2, Sema7a, Anxa2, C1qa, Gpc6, Cd209d, Lgals9, Clec11a, Sfta2, Anxa9

ECM Regulators (304):
1810010H24Rik, A2m, Adam10, Adam11, Adam12, Adam15, Adam17, Adam18, Adam19, Adam1a, Adam1b, Adam2, Adam20, Adam21, Adam22, Adam23, Adam24, Adam25, Adam26a, Adam26b, Adam28, Adam29, Adam3, Adam30, Adam32,
Adam33, Adam34, Adam39, Adam4, Adam5, Adam6a, Adam6b, Adam7, Adam8, Adam9, Adamdec1, Adamts1, Adamts10, Adamts12, Adamts13, Adamts14, Adamts15, Adamts16, Adamts17, Adamts18, Adamts19, Adamts2, Adamts20, Adamts3, Adamts4,
Adamts5, Adamts6, Adamts7, Adamts8, Adamts9, Adamtsl1, Adamtsl2, Adamtsl3, Adamtsl4, Adamtsl5, Agt, AI182371, Ambp, Astl, BC048546, BC051665, BC100530, BC117090, Bmp1, Cd109, Cela1, Cela2a, Cela3a, Cela3b, Cpn2,
Cst11, Cst12, Cst13, Cst3, Cst5, Cst6, Cst7, Cst8, Cst9, Csta1, Csta2, Csta3, Cstb, Cstdc1, Cstdc2, Cstdc3, Cstdc4, Cstl1, Cts3, Cts6, Cts7, Cts8, Ctsa, Ctsb, Ctsc,
Ctsd, Ctse, Ctsf, Ctsg, Ctsh, Ctsj, Ctsk, Ctsl, Ctsll3, Ctsm, Ctso, Ctsq, Ctsr, Ctss, Ctsw, Ctsz, Egln1, Egln2, Egln3, Elane, F10, F12, F13a1, F13b, F2,
F7, F9, Fam20a, Fam20b, Fam20c, Gm4787, Gm5347, Gm5409, Habp2, Hpse, Hpse2, Hrg, Htra1, Htra3, Htra4, Hyal1, Hyal2, Hyal3, Hyal4, Hyal5, Hyal6, Itih1, Itih2, Itih3, Itih4,
Itih5, Kazald1, Kng1, Kng2, Ky, Lox, Loxl1, Loxl2, Loxl3, Loxl4, Masp1, Masp2, Mep1a, Mep1b, Mmp10, Mmp11, Mmp12, Mmp13, Mmp14, Mmp15, Mmp16, Mmp17, Mmp19, Mmp1a, Mmp1b,
Mmp2, Mmp20, Mmp21, Mmp23, Mmp24, Mmp25, Mmp27, Mmp28, Mmp3, Mmp7, Mmp8, Mmp9, Mug2, Ngly1, Ogfod1, Ogfod2, P3h1, P3h2, P3h3, P4ha1, P4ha2, P4ha3, P4htm, Pamr1, Pappa,
Pappa2, Pcsk5, Pcsk6, Plat, Plau, Plg, Plod1, Plod2, Plod3, Prss1, Prss12, Prss1l, Prss2, Prss3, Prss3l, Pzp2, Serpina10, Serpina11, Serpina12, Serpina1a, Serpina1b, Serpina1c, Serpina1d, Serpina1e, Serpina1f,
Serpina3a, Serpina3b, Serpina3c, Serpina3f, Serpina3g, Serpina3k, Serpina3m, Serpina3n, Serpina5, Serpina6, Serpina7, Serpina9, Serpinb10, Serpinb11, Serpinb12, Serpinb13, Serpinb1a, Serpinb1b, Serpinb1c, Serpinb2, Serpinb3a, Serpinb3b, Serpinb3c, Serpinb3d, Serpinb5,
Serpinb6a, Serpinb6b, Serpinb6c, Serpinb6d, Serpinb7, Serpinb8, Serpinb9, Serpinb9b, Serpinb9c, Serpinb9d, Serpinb9e, Serpinb9f, Serpinb9g, Serpinc1, Serpind1, Serpine1, Serpine2, Serpine3, Serpinf1, Serpinf2, Serping1, Serpinh1, Serpini1, Serpini2, Slpi,
Spam1, Spinkl, St14, Stfa1, Stfa2, Stfa2l1, Stfa3, Sulf1, Sulf2, Tgm1, Tgm2, Tgm3, Tgm4, Tgm5, Tgm6, Tgm7, Timp1, Timp2, Timp3, Timp4, Tll1, Tll2, Tmprss15, Tpbpa, Tpbpb,
Try10, Try4, Try5, U06147

Secreted Factors (367):
Pik3ip1, Gdf9, Flg, Tnfsf8, Il36a, Megf8, Cxcl14, Wnt4, Sfrp2, Gh, Pf4, Angptl2, Tnfsf4, Ccl25, Il16, Tnfsf9, Osm, Brinp3, Prl2c2, Crhbp, Ltb, Artn, Gm13283, Fgf20, Hrnr,
Vegfc, Ccl17, Fgf22, Fgf23, Gm5849, Crlf3, Il24, Tnfsf13, Ifna12, Wnt7a, Megf6, Thpo, Eda, Tgfb1, Wnt3a, Cxcl13, Kitl, Angpt1, Wnt2, Tgfa, Fgf9, Il17d, Ereg, Cxcl9, Ccl21c,
S100a13, Wnt6, Prl5a1, Egf, Ptn, Ifna1, Megf11, Ebi3, Inha, Ccl26, Fgf7, Lefty1, Ctf1, Ccl24, Il17c, Ccl21b, Il20, Gm13272, Frzb, Vwc2l, Il18, Prl7b1, Lefty2, Fgf21, S100a9,
Cbln2, Prl2b1, Angpt4, Il9, Csf3, Areg, Cbln3, Chrdl2, Bmp5, Flt3l, Mst1, Ifna13, Il10, Wnt8a, Cxcl11, Ccl22, Ccl20, Gm13290, Il36rn, Cntf, Ccl8, Gm13285, Angptl4, Prl2c3, Prl6a1,
Wnt3, Fgf5, Ifna11, Tchhl1, Insl6, Fst, Gdf1, Ifna4, Hcfc1, Vwc2, Ntf5, Btc, Cbln1, Prl3d1, Bmp6, Fgf12, Bdnf, Il17b, S100a2, Wnt7b, Tnfsf18, Nrg2, S100z, Tchh, Inhba,
Bmp8b, Bmp7, Fgf6, Prl3d3, Ccl6, Tnfsf14, Prl8a1, Crlf1, Fgf15, Vegfa, Cxcl3, Ifne, Egfl6, Fgf17, S100a6, Fgf18, Lep, Il36b, Cxcl5, S100a5, Wnt1, Il15, Wif1, Il23a, Scube2,
Gm13279, Clcf1, Prl8a6, Wfikkn1, Xcl1, Dhh, Ccl27al, Tnfsf13b, Il17f, Wnt5b, Brinp2, Cfc1, Inhbb, Il1a, Ccl1, Prl7c1, Ifna14, Ihh, Ccl5, Mstn, Ccl3, Il12b, Gm13287, Il25, Csf2,
Pspn, C1qtnf12, Nrg1, Ccl9, Lif, Fasl, Il11, S100a11, Fgf2, Il19, Prl7a2, Ifna2, Chrdl1, Il22, Wnt9a, Ccl4, Ntf3, Gdf5, Ccbe1, Hgfac, Bmp3, Gm13276, Gdf6, Angpt2, Sfrp4,
Hhip, Bmp10, Wnt10b, S100a8, Ifnz, S100a10, Nrtn, Mdk, Rptn, Wnt5a, Insl5, Ppbp, Sfrp1, Crnn, Ifna15, Wnt16, Il5, Fgf14, Fgf11, Tnfsf12, Gdf11, Gdnf, Fgf8, Prl3a1, Ccl19,
Wnt10a, Inhbc, S100a1, Ccl2, Wnt9b, Ccl27a, Gm13277, Csf1, Ifna9, Cxcl15, Igf1, Fgf10, Tgfb3, Ifna6, Prl8a2, Hbegf, Ccl7, Wfikkn2, Igf2, Tnf, Ifnab, Fgfbp1, Il1rn, Cxcl10, Megf9,
S100a16, Cripto, Shh, Prl2a1, Ctf2, Prl8a9, Tnfsf15, Gm13289, Ins1, Ccl12, Prl4a1, Cxcl12, S100a7a, Prl3d2, Pdgfc, Inhbe, Fstl1, Ifna7, Fgf1, Cx3cl1, Prl8a8, Fstl3, Fgf13, Prl3c1, Nodal,
Prl, Tnfsfm13, Nrg4, Nrg3, Cbln4, Pdgfb, Il1f10, Prl7a1, Flg2, Il17a, Il13, Ins2, Scube1, Chrd, Angptl1, Ngf, Pgf, Epo, Gdf15, Scube3, Vegfb, Tnfsf10, Prl2c4, Egfl8, Sfrp5,
Gm13275, Fgf4, Amh, Cxcl1, Erfe, Ifng, Angptl6, Tpo, Tnfsf11, Il34, Hcfc2, Gdf10, Gdf3, Il12a, Wnt2b, Il1f9, Fgf16, Prl7d1, Il7, Prl2c1, Wnt8b, Il3, Ifnb1, Ifnk, Egfl7,
Ccl28, Ism2, Hgf, Bmp8a, Prl3b1, Angptl7, Fgfbp3, Gm13271, Bmp2, Prl2c5, S100g, Il4, Insl3, Angptl3, Wnt11, Vegfd, Pdgfa, Pdgfd, Il6, Gm13288, Megf10, Fgf3, Gdf2, Ifna16, Epgn,
Cxcl2, Gm13278, Gdf7, Tgfb2, Ccl11, S100a3, S100a14, Bmp4, S100a4, S100b, Ism1, Il2, Bmp15, Ccl21a, Il1b, Ifna5, Lta
